Drugs and their targets in the Therapeutic Target Database (DSigDB)
Organism: Homo sapiens

CHEMBL303954: inhibitor of CETP
Ivacaftor: drug s of CFTR
CHEMBL438548: inhibitor of CH17-360D5.1, NPY1R, NPY4R
DCL000251: agonist of CH17-360D5.1, NPY4R; drug s of CH17-360D5.1, NPY4R
43A: inhibitor of CHEK1
2-(cyclohexylamino)benzoic acid: inhibitor of CHEK1
MolPort-009-679-424: inhibitor of CHEK1; drug s of CHEK1
isogranulatimide: inhibitor of CHEK1
LY2603618: drug s of CHEK1
GRANULATIMIDE: inhibitor of CHEK1
PF-477736: inhibitor of CHEK1; drug s of CHEK1
LY2606368: drug s of CHEK1
BIS-IMIDE A: inhibitor of CHEK1
SureCN4296798: inhibitor of CHEK1
2-[(5,6-diphenylfuro[2,3-d]pyrimidin-4-yl)amino]acetic acid: inhibitor of CHEK1
6-Morpholin-4-Yl-9h-Purine: inhibitor of CHEK1
SureCN13659560: inhibitor of CHEK1
AGN-PC-0MXC1T: multitarget of CHEK1, CHEK2; inhibitor of CHEK1, CHEK2; drug s of CHEK1, CHEK2
2-quinolinone deriv. 3: inhibitor of CHEK1, KDR
CHEMBL209907: inhibitor of CHEK1, WEE1
CHEMBL175481: inhibitor of CHEK2
CHEMBL179383: inhibitor of CHEK2
Hemicholinium-3: inhibitor of CHKA
Memric: agonist of CHRM1; drug s of CHRM1
AGN-PC-0CI2DP: agonist of CHRM1
Talsaclidine isomer: agonist of CHRM1; drug s of CHRM1
pirenzepine: antagonist of CHRM1; drug s of CHRM1
Fesoterodine fumarate: drug s of CHRM1
biperiden: antagonist of CHRM1; drug s of CHRM1
CCRIS 7412: agonist of CHRM1
GLYCOPYRROLATE: antagonist of CHRM1; drug s of CHRM1
Sobetirome: agonist of CHRM1; drug s of CHRM1
Ellipta: agonist of CHRM1; drug s of CHRM1
trihexyphenidyl: agonist of ADRB3; antagonist of CHRM1; drug s of CHRM1
CHEMBL542622: agonist of CHRM1
cycrimine: drug s of CHRM1
Arecoline hydrobromide: inhibitor of CHRM1
(2S)-2-ETHYL-8-METHYL-1-THIA-4,8-DIAZASPIRO[4,5]DECAN-3-ONE: agonist of CHRM1
oxyphenonium: antagonist of CHRM1; drug s of CHRM1
PROPANTHELINE BROMIDE: antagonist of CHRM1; drug s of CHRM1
